Organism: Mus musculus
Source: Gene Ontology annotations
Aspect: biological process
Evidence codes: IDA direct assay; IEA electronic annotation; IGI genetic interaction; IMP mutant phenotype; ISO sequence orthology; ISS sequence or structural similarity; NAS non-traceable author statement

Genes annotated directly (11):
- Reg3a (regenerating islet-derived 3 alpha): involved in, IDA PMID:22727489; ISO
- Hoxa7 (homeobox A7): acts upstream of or within, ISO
- Tgfb2 (transforming growth factor, beta 2): involved in, NAS PMID:10433821
- Shoc2 (Shoc2, leucine rich repeat scaffold protein): involved in, ISS; IEA; ISO
- Srsf6 (serine and arginine-rich splicing factor 6): involved in, ISS; IEA; ISO
- Krt15 (keratin 15): involved in, IMP PMID:36512409
- Trp63 (transformation related protein 63): acts upstream of or within, IMP (occurs in epidermis) PMID:22274697; IGI with Notch1 (negatively regulates keratinocyte differentiation) PMID:16618808
- Reg3g (regenerating islet-derived 3 gamma): involved in, IDA PMID:22727489
- Extl3 (exostosin-like glycosyltransferase 3): involved in, IDA PMID:22727489; IEA; ISO
- Msx2 (msh homeobox 2): acts upstream of or within, IMP PMID:19769717
- Ovol2 (ovo like zinc finger 2): involved in, ISS; ISO

GO term: negative regulation of keratinocyte differentiation
Any process that stops, prevents, or reduces the frequency, rate or extent of keratinocyte differentiation.
Identifier: GO:0045617
Synonyms: down regulation of keratinocyte differentiation; down-regulation of keratinocyte differentiation; downregulation of keratinocyte differentiation
Parent terms: is a negative regulation of epidermal cell differentiation; is a regulation of keratinocyte differentiation; is a negative regulation of multicellular organismal process
Regulates: negatively regulates keratinocyte differentiation
